Organism: Homo sapiens
Source: TISSUES (Jensen lab), knowledge channel; confidence from 1 to 5
Aspect: BrendaTissueOBO

Genes annotated directly: confidence 4, UniProtKB-RC (15):
- ABCG4 (ATP binding cassette subfamily G member 4)
- STXBP6 (syntaxin binding protein 6)
- TRPV1 (transient receptor potential cation channel subfamily V member 1)
- SLC12A1 (solute carrier family 12 member 1)
- CLU (clusterin)
- TMEM222 (transmembrane protein 222)
- RANBP9 (RAN binding protein 9)
- PIEZO2 (piezo type mechanosensitive ion channel component 2)
- SHPK (sedoheptulokinase)
- ASIC1 (acid sensing ion channel subunit 1)
- KAZN (kazrin, periplakin interacting protein)
- SCN9A (sodium voltage-gated channel alpha subunit 9)
- SCN10A (sodium voltage-gated channel alpha subunit 10)
- NCS1 (neuronal calcium sensor 1)
- SCN11A (sodium voltage-gated channel alpha subunit 11)

Term: peripheral ganglion
Identifier: BTO:0001123
Parent terms: is a ganglion
Child terms with annotated genes: spinal ganglion (15)
